# Duchenne muscular dystrophy

Organism: Homo sapiens
Source: miEAA, MNDR precursor

microRNAs (519):
hsa-let-7a-1, hsa-let-7a-2, hsa-let-7a-3, hsa-let-7b, hsa-let-7c, hsa-let-7d, hsa-let-7e, hsa-let-7f-1, hsa-let-7f-2, hsa-let-7g, hsa-let-7i, hsa-mir-1-1, hsa-mir-1-2, hsa-mir-100, hsa-mir-101-1, hsa-mir-101-2, hsa-mir-103a-1, hsa-mir-103a-2, hsa-mir-103b-1, hsa-mir-103b-2, hsa-mir-105-1, hsa-mir-105-2, hsa-mir-106a, hsa-mir-106b, hsa-mir-107,
hsa-mir-10a, hsa-mir-10b, hsa-mir-1179, hsa-mir-1181, hsa-mir-1183, hsa-mir-1202, hsa-mir-1207, hsa-mir-122, hsa-mir-1224, hsa-mir-1227, hsa-mir-1228, hsa-mir-1229, hsa-mir-1231, hsa-mir-1233-1, hsa-mir-1233-2, hsa-mir-124-1, hsa-mir-124-2, hsa-mir-124-3, hsa-mir-1245a, hsa-mir-1245b, hsa-mir-1246, hsa-mir-1249, hsa-mir-1256, hsa-mir-1258, hsa-mir-125a,
hsa-mir-125b-1, hsa-mir-125b-2, hsa-mir-126, hsa-mir-1260a, hsa-mir-1266, hsa-mir-127, hsa-mir-1271, hsa-mir-1273c, hsa-mir-1275, hsa-mir-128-1, hsa-mir-128-2, hsa-mir-1285-1, hsa-mir-1285-2, hsa-mir-1286, hsa-mir-129-1, hsa-mir-129-2, hsa-mir-1290, hsa-mir-1293, hsa-mir-1296, hsa-mir-1297, hsa-mir-1299, hsa-mir-1301, hsa-mir-1302-1, hsa-mir-1302-2, hsa-mir-1302-3,
hsa-mir-1302-4, hsa-mir-1302-5, hsa-mir-1302-6, hsa-mir-1302-7, hsa-mir-1302-8, hsa-mir-1303, hsa-mir-1305, hsa-mir-130a, hsa-mir-130b, hsa-mir-132, hsa-mir-1322, hsa-mir-1323, hsa-mir-133a-1, hsa-mir-133a-2, hsa-mir-134, hsa-mir-135a-1, hsa-mir-135a-2, hsa-mir-135b, hsa-mir-136, hsa-mir-137, hsa-mir-138-1, hsa-mir-138-2, hsa-mir-139, hsa-mir-140, hsa-mir-141,
hsa-mir-142, hsa-mir-144, hsa-mir-145, hsa-mir-1469, hsa-mir-146a, hsa-mir-146b, hsa-mir-1471, hsa-mir-147a, hsa-mir-147b, hsa-mir-148a, hsa-mir-148b, hsa-mir-149, hsa-mir-150, hsa-mir-151a, hsa-mir-151b, hsa-mir-152, hsa-mir-153-1, hsa-mir-153-2, hsa-mir-154, hsa-mir-155, hsa-mir-15a, hsa-mir-15b, hsa-mir-16-1, hsa-mir-16-2, hsa-mir-17,
hsa-mir-181a-1, hsa-mir-181a-2, hsa-mir-181b-1, hsa-mir-181b-2, hsa-mir-181c, hsa-mir-181d, hsa-mir-182, hsa-mir-1827, hsa-mir-183, hsa-mir-184, hsa-mir-185, hsa-mir-186, hsa-mir-187, hsa-mir-188, hsa-mir-18a, hsa-mir-18b, hsa-mir-1909, hsa-mir-190a, hsa-mir-190b, hsa-mir-191, hsa-mir-1915, hsa-mir-192, hsa-mir-193a, hsa-mir-193b, hsa-mir-194-1,
hsa-mir-194-2, hsa-mir-195, hsa-mir-196a-1, hsa-mir-196a-2, hsa-mir-196b, hsa-mir-197, hsa-mir-198, hsa-mir-199a-1, hsa-mir-199a-2, hsa-mir-199b, hsa-mir-19a, hsa-mir-19b-1, hsa-mir-19b-2, hsa-mir-200a, hsa-mir-200b, hsa-mir-200c, hsa-mir-202, hsa-mir-204, hsa-mir-205, hsa-mir-206, hsa-mir-208b, hsa-mir-20a, hsa-mir-20b, hsa-mir-21, hsa-mir-210,
hsa-mir-211, hsa-mir-2110, hsa-mir-212, hsa-mir-214, hsa-mir-215, hsa-mir-216a, hsa-mir-216b, hsa-mir-217, hsa-mir-218-1, hsa-mir-218-2, hsa-mir-22, hsa-mir-221, hsa-mir-222, hsa-mir-224, hsa-mir-2355, hsa-mir-23a, hsa-mir-23b, hsa-mir-24-1, hsa-mir-24-2, hsa-mir-25, hsa-mir-26a-1, hsa-mir-26a-2, hsa-mir-26b, hsa-mir-27a, hsa-mir-27b,
hsa-mir-28, hsa-mir-2861, hsa-mir-296, hsa-mir-297, hsa-mir-298, hsa-mir-299, hsa-mir-29a, hsa-mir-29b-1, hsa-mir-29b-2, hsa-mir-29c, hsa-mir-300, hsa-mir-301a, hsa-mir-301b, hsa-mir-302a, hsa-mir-302b, hsa-mir-302c, hsa-mir-302d, hsa-mir-302e, hsa-mir-302f, hsa-mir-30a, hsa-mir-30b, hsa-mir-30c-1, hsa-mir-30c-2, hsa-mir-30d, hsa-mir-30e,
hsa-mir-31, hsa-mir-3130-1, hsa-mir-3130-2, hsa-mir-3148, hsa-mir-3151, hsa-mir-3163, hsa-mir-3179-1, hsa-mir-3179-2, hsa-mir-3179-3, hsa-mir-3186, hsa-mir-3196, hsa-mir-32, hsa-mir-320a, hsa-mir-320b-1, hsa-mir-320b-2, hsa-mir-320c-1, hsa-mir-320c-2, hsa-mir-320d-1, hsa-mir-320d-2, hsa-mir-320e, hsa-mir-323a, hsa-mir-323b, hsa-mir-324, hsa-mir-325, hsa-mir-326,
hsa-mir-328, hsa-mir-329-1, hsa-mir-329-2, hsa-mir-330, hsa-mir-335, hsa-mir-337, hsa-mir-338, hsa-mir-339, hsa-mir-33a, hsa-mir-33b, hsa-mir-340, hsa-mir-342, hsa-mir-345, hsa-mir-346, hsa-mir-34a, hsa-mir-34b, hsa-mir-361, hsa-mir-362, hsa-mir-363, hsa-mir-365a, hsa-mir-365b, hsa-mir-367, hsa-mir-369, hsa-mir-370, hsa-mir-371a,
hsa-mir-372, hsa-mir-373, hsa-mir-374a, hsa-mir-374b, hsa-mir-376a-1, hsa-mir-376a-2, hsa-mir-376b, hsa-mir-376c, hsa-mir-377, hsa-mir-378a, hsa-mir-378b, hsa-mir-378c, hsa-mir-378d-1, hsa-mir-378d-2, hsa-mir-378e, hsa-mir-378f, hsa-mir-378g, hsa-mir-378h, hsa-mir-378i, hsa-mir-379, hsa-mir-381, hsa-mir-382, hsa-mir-383, hsa-mir-384, hsa-mir-3940,
hsa-mir-409, hsa-mir-410, hsa-mir-411, hsa-mir-421, hsa-mir-422a, hsa-mir-423, hsa-mir-424, hsa-mir-425, hsa-mir-4257, hsa-mir-429, hsa-mir-4306, hsa-mir-431, hsa-mir-432, hsa-mir-433, hsa-mir-448, hsa-mir-449b, hsa-mir-449c, hsa-mir-450a-1, hsa-mir-450a-2, hsa-mir-450b, hsa-mir-451a, hsa-mir-451b, hsa-mir-452, hsa-mir-454, hsa-mir-455,
hsa-mir-483, hsa-mir-484, hsa-mir-485, hsa-mir-486-1, hsa-mir-487a, hsa-mir-487b, hsa-mir-488, hsa-mir-489, hsa-mir-490, hsa-mir-491, hsa-mir-492, hsa-mir-493, hsa-mir-497, hsa-mir-498, hsa-mir-499a, hsa-mir-499b, hsa-mir-500a, hsa-mir-500b, hsa-mir-501, hsa-mir-502, hsa-mir-503, hsa-mir-504, hsa-mir-505, hsa-mir-506, hsa-mir-507,
hsa-mir-508, hsa-mir-509-1, hsa-mir-509-2, hsa-mir-509-3, hsa-mir-510, hsa-mir-512-1, hsa-mir-512-2, hsa-mir-513a-1, hsa-mir-513a-2, hsa-mir-513b, hsa-mir-513c, hsa-mir-514a-1, hsa-mir-514a-2, hsa-mir-514a-3, hsa-mir-515-1, hsa-mir-515-2, hsa-mir-516a-1, hsa-mir-516a-2, hsa-mir-516b-1, hsa-mir-516b-2, hsa-mir-517a, hsa-mir-517c, hsa-mir-518a-1, hsa-mir-518a-2, hsa-mir-518b,
hsa-mir-518c, hsa-mir-518e, hsa-mir-518f, hsa-mir-519a-1, hsa-mir-519a-2, hsa-mir-519b, hsa-mir-519c, hsa-mir-519d, hsa-mir-519e, hsa-mir-520a, hsa-mir-520b, hsa-mir-520c, hsa-mir-520d, hsa-mir-520e, hsa-mir-520f, hsa-mir-520g, hsa-mir-520h, hsa-mir-521-1, hsa-mir-521-2, hsa-mir-522, hsa-mir-523, hsa-mir-524, hsa-mir-525, hsa-mir-526a-1, hsa-mir-526a-2,
hsa-mir-526b, hsa-mir-527, hsa-mir-532, hsa-mir-539, hsa-mir-542, hsa-mir-544a, hsa-mir-544b, hsa-mir-548a-1, hsa-mir-548a-2, hsa-mir-548a-3, hsa-mir-548b, hsa-mir-548c, hsa-mir-548d-1, hsa-mir-548d-2, hsa-mir-550a-1, hsa-mir-550a-2, hsa-mir-550a-3, hsa-mir-550b-1, hsa-mir-550b-2, hsa-mir-551a, hsa-mir-552, hsa-mir-557, hsa-mir-561, hsa-mir-564, hsa-mir-567,
hsa-mir-569, hsa-mir-570, hsa-mir-571, hsa-mir-572, hsa-mir-574, hsa-mir-575, hsa-mir-577, hsa-mir-583, hsa-mir-584, hsa-mir-590, hsa-mir-591, hsa-mir-592, hsa-mir-593, hsa-mir-595, hsa-mir-596, hsa-mir-598, hsa-mir-599, hsa-mir-601, hsa-mir-602, hsa-mir-603, hsa-mir-605, hsa-mir-608, hsa-mir-610, hsa-mir-612, hsa-mir-614,
hsa-mir-615, hsa-mir-616, hsa-mir-617, hsa-mir-621, hsa-mir-622, hsa-mir-624, hsa-mir-625, hsa-mir-628, hsa-mir-629, hsa-mir-630, hsa-mir-632, hsa-mir-633, hsa-mir-636, hsa-mir-637, hsa-mir-638, hsa-mir-640, hsa-mir-642a, hsa-mir-642b, hsa-mir-646, hsa-mir-647, hsa-mir-648, hsa-mir-650, hsa-mir-652, hsa-mir-655, hsa-mir-657,
hsa-mir-658, hsa-mir-659, hsa-mir-660, hsa-mir-661, hsa-mir-663a, hsa-mir-663b, hsa-mir-668, hsa-mir-671, hsa-mir-675, hsa-mir-7-1, hsa-mir-7-2, hsa-mir-7-3, hsa-mir-708, hsa-mir-711, hsa-mir-718, hsa-mir-744, hsa-mir-758, hsa-mir-760, hsa-mir-765, hsa-mir-766, hsa-mir-767, hsa-mir-873, hsa-mir-874, hsa-mir-885, hsa-mir-9-1,
hsa-mir-9-2, hsa-mir-9-3, hsa-mir-922, hsa-mir-92a-1, hsa-mir-92a-2, hsa-mir-92b, hsa-mir-93, hsa-mir-933, hsa-mir-938, hsa-mir-941-1, hsa-mir-941-3, hsa-mir-941-4, hsa-mir-942, hsa-mir-944, hsa-mir-95, hsa-mir-96, hsa-mir-98, hsa-mir-99a, hsa-mir-99b
